temperature-gated cation channel activity
Drosophila melanogaster, Gene Ontology annotations

Enables the transmembrane transfer of a cation by a channel that opens in response to a temperature stimulus (e.g. exposure to a temperature range different than the optimal temperature for that organism).

Identifier: GO:0097604
Synonyms: temperature gated cation channel activity; temperature-activated cation channel activity; temperature-dependent cation channel activity
Parent terms: is a monoatomic cation channel activity; is a temperature-gated ion channel activity
Aspect: molecular function
Evidence codes: IDA direct assay

Genes annotated directly (1):
- TrpA1 (Transient receptor potential cation channel A1): enables, IDA PMID:12815418; IDA PMID:18548007; IDA PMID:23027824; IDA PMID:27749829; 2 more
